GO term: interleukin-20 receptor complex
Species: Mus musculus
Database: Gene Ontology annotations
Description: A protein complex composed of an alpha and a beta receptor subunit and an interleukin ligand. In human, Interleukin-19, -20 and -24 bind IL20RA/IL20RB receptor subunits and Interleukin-20 and -24 bind IL22RA1/IL20RB receptor subunits.
Identifier: GO:0030876
Synonyms: IL-20 receptor complex
Parent terms: is a plasma membrane signaling receptor complex
Aspect: cellular component
Evidence codes: IEA electronic annotation; ISO sequence orthology

Genes annotated directly: part of, IEA; ISO (4):
Il20rb, Il20ra, Il20, Il22ra1
